# cAMP-dependent protein kinase complex

Organism: Candidozyma auris
Source: Gene Ontology annotations
Aspect: cellular component
Evidence codes: IEA electronic annotation

An enzyme complex, composed of regulatory and catalytic subunits, that catalyzes protein phosphorylation. Inactive forms of the enzyme have two regulatory chains and two catalytic chains; activation by cAMP produces two active catalytic monomers and a regulatory dimer.

Genes annotated directly (2):
- BCY1 (cAMP-dependent protein kinase regulatory subunit BCY1): part of, IEA
- CJI97_002874: part of, IEA

Identifier: GO:0005952
Synonyms: 3',5' cAMP-dependent protein kinase complex; 3',5'-cAMP-dependent protein kinase complex; adenosine 3',5'-cyclophosphate-dependent protein kinase complex; cyclic AMP-dependent protein kinase complex
Parent terms: is a intracellular protein-containing complex; is a serine/threonine protein kinase complex
